Organism: Rattus norvegicus
Source: Alliance of Genome Resources disease annotations
Evidence codes: IEA electronic annotation

Associated genes (1):
- Edn3 (endothelin 3): implicated via orthology, IEA based on EDN3 (Hsa); IEA based on Edn3 (Mmu)

Disease: Waardenburg syndrome type 4B
A Waardenburg syndrome characterized by pigmentary abnormalities of the hair, skin, and eyes, congenital sensorineural hearing loss, and Hirschsprung disease that has material basis in homozygous and heterozygous mutation in the EDN3 gene on chromosome 20q13.
Identifier: DOID:0110954
Synonyms: Waardenburg syndrome type IVB; Waardenburg syndrome with Hirschsprung disease type 4B; WS4B
Parent terms: is a Waardenburg Syndrome Type 4
